Kinase: ACVR1 (activin A receptor type 1)
Species: Homo sapiens
Database: KEA3, HIPPIE library
Content: binding partners from HIPPIE

Interacting proteins (90):
ACVR1, ACVR1B, ACVR1C, ACVR2A, ACVR2B, ACVRL1, AP2B1, ARV1, BAMBI, BMP2, BMP4, BMP6, BMP7, BMPR1A, BMPR2, CD320, CHN1, CREBBP, CRIPTO, ENG, FANCL, FBXO30, FBXO7, FCHO1, FGD6,
FKBP1A, FKBP4, FNTA, GDF2, GDF5, IGSF1, IKBKB, INHBA, INHBB, INHBC, KLHL35, LRRIQ1, MED16, MRAP2, NEK8, NKIRAS1, NRAS, NUAK2, OTUB1, PAK1, PEG10, PLEK, PLEKHB1, PLEKHJ1, RAB17,
RAB25, RAB33B, RAB3B, RAB6B, RAP2A, RASD2, RASL12, RGMB, RHEBL1, RHOD, RHOJ, RNF149, RNF4, RPS27A, RRAS2, RXRA, SKIC8, SMAD1, SMAD4, SMAD5, SMAD6, SMAD7, SMAD9, SOCS6, STX8,
TGFBR1, TGFBR2, TGFBRAP1, THRB, TNFRSF10A, TSC22D1, TTC17, TTC27, UBA52, UBE2E3, UBXN1, USP15, USP39, VDR, VEPH1
